GO term: serine palmitoyltransferase complex
Species: Gallus gallus
Database: Gene Ontology annotations
Description: A protein complex that catalyses the condensation of L-serine with palmitoyl-CoA to form 3-ketosphinganine, the sphingoid base which is the starting point for all sphingolipids. In bacteria the enzyme is a cytoplasmic homodimer, whereas in eukaryotes the enzyme is a multiprotein complex localised to the endoplasmic reticulum. The eukaryotic complex consists of catalytic components (SPTLC1, SPTLC2 and SPTLC3 in humans; LCB1 and LCB2 in S. cerevisiae) and regulatory components, which include activators (SPTSSA/SPTSSB in humans, TSC3 in S. cerevisiae) and negative regulators (ORMDL1/ORMDL2/ORMDL3 in humans, ORM1/2 in S. cerevisiae ).
Identifier: GO:0017059
Parent terms: is a palmitoyltransferase complex
Aspect: cellular component
Evidence codes: IBA biological aspect of ancestor; IEA electronic annotation

Genes annotated directly (2):
- SPTLC1 (serine palmitoyltransferase long chain base subunit 1): part of, IEA
- SPTLC3 (serine palmitoyltransferase long chain base subunit 3): part of, IBA; IEA

Genes annotated directly: part of, IBA (4):
ORMDL1 ORMDL2 SPTSSA SPTSSBL
